Organism: Homo sapiens
Source: Enrichr library Rare Diseases AutoRIF Gene Lists
Set type: genes associated with a disease
Resource: https://amp.pharm.mssm.edu/geneshot/

Genes (9):
BAD, DAO, JAG2, KY, MAL, MARCO, NOTCH1, PTS, SRI

Gene list: Subpulmonary stenosis
